# oxidoreductase activity, acting on the CH-NH2 group of donors, oxygen as acceptor

Organism: Rattus norvegicus
Source: Gene Ontology annotations
Aspect: molecular function
Evidence codes: IEA electronic annotation; ISO sequence orthology

Catalysis of an oxidation-reduction (redox) reaction in which a CH-NH2 group acts as a hydrogen or electron donor and reduces an oxygen molecule.

Genes annotated directly (1):
- Loxl1 (lysyl oxidase-like 1): enables, IEA; ISO

Genes annotated directly: enables, IEA (4):
Loxl4, Loxl2, Lox, Loxl3

Further genes annotated to more specific terms (16):
Svs1, Maoa, Ddo, Doxl2, Pnpo, Vcam1, Maob, Aoc1, Doxl1, 4930438A08Rikl, Il4i1, Lao1, Aoc3, Ppox, Dao, Rnls

Identifier: GO:0016641
Parent terms: is a oxidoreductase activity, acting on the CH-NH2 group of donors
Child terms with annotated genes: protein-lysine 6-oxidase activity (5); pyridoxamine phosphate oxidase activity (1); diamine oxidase activity (4); monoamine oxidase activity (15)
